Organism: Rattus norvegicus
Source: Gene Ontology annotations
Aspect: cellular component
Evidence codes: ISO sequence orthology; ISS sequence or structural similarity

Genes annotated directly (2):
- Ahr: is active in, ISS; ISO
- Arnt: is active in, ISS; ISO

GO term: nuclear aryl hydrocarbon receptor complex
An aryl hydrocarbon receptor (AhR) complex found in the nucleus; ; consists of ligand-bound AhR and the aryl hydrocarbon receptor nuclear translocator (ARNT).
Identifier: GO:0034753
Synonyms: nuclear AhR complex; nuclear AHRC
Parent terms: is a aryl hydrocarbon receptor complex; is a nuclear protein-containing complex
